Gene set: dorsal/ventral pattern formation (GO:0009953)
Species: Danio rerio
Database: FishEnrichr library GO Biological Process 2018
Set type: genes annotated to a Gene Ontology biological process

Genes (51):
- acsl4a (acyl-CoA synthetase long chain family member 4a)
- acvr1l (activin A receptor, type 1 like)
- admp (anti-dorsalizing morphogenic protein)
- alg13 (ALG13 UDP-N-acetylglucosaminyltransferase subunit)
- b4galt5 (beta-1,4-galactosyltransferase 5)
- bmp1a (bone morphogenetic protein 1a)
- bmp2b (bone morphogenetic protein 2b)
- bmp4 (bone morphogenetic protein 4)
- bmpr1aa (bone morphogenetic protein receptor type 1Aa)
- bmpr1ab (bone morphogenetic protein receptor type 1Ab)
- bmpr1ba (bone morphogenetic protein receptor type 1Ba)
- bmpr1bb (bone morphogenetic protein receptor type 1Bb)
- caprin2 (caprin family member 2)
- cav1 (caveolin 1)
- ccl19a
- ccn6 (cellular communication network factor 6)
- chrd (chordin)
- chrdl2 (chordin like 2)
- cops6 (COP9 signalosome subunit 6)
- ctnnb1 (catenin beta 1)
- ctnnb2 (catenin, beta 2)
- eomesa (eomesodermin homolog a)
- fbxl15 (F-box and leucine rich repeat protein 15)
- fgf24 (fibroblast growth factor 24)
- fgf3 (fibroblast growth factor 3)
- fgf8a (fibroblast growth factor 8a)
- foxh1 (forkhead box H1)
- fsta (follistatin a)
- gdf6a (growth differentiation factor 6a)
- gsc (goosecoid)
- gsk3ab (glycogen synthase kinase 3 alpha b)
- hdac1 (histone deacetylase 1)
- hdac3 (histone deacetylase 3)
- ift46 (intraflagellar transport 46 homolog (Chlamydomonas))
- lft1 (lefty1)
- ndr1 (nodal-related 1)
- ndr2 (nodal-related 2)
- net1 (neuroepithelial cell transforming 1)
- nup54 (nucleoporin 54)
- ppp4ca (protein phosphatase 4, catalytic subunit a)
- ppp4cb (protein phosphatase 4, catalytic subunit b)
- robo3 (roundabout, axon guidance receptor, homolog 3 (Drosophila))
- scinla (scinderin like a)
- shha (sonic hedgehog signaling molecule a)
- snai1a (snail family zinc finger 1a)
- szl (sizzled)
- tob1a (transducer of ERBB2, 1a)
- usp5 (ubiquitin specific peptidase 5 (isopeptidase T))
- wnt3a (wingless-type MMTV integration site family, member 3A)
- wnt8a (wingless-type MMTV integration site family, member 8a)
- zic2a (zic family member 2 (odd-paired homolog, Drosophila), a)
